negative regulation of anoikis
Canis lupus familiaris, Gene Ontology annotations

Any process that stops, prevents or reduces the frequency, rate or extent of anoikis.

Identifier: GO:2000811
Synonyms: negative regulation of detachment induced cell death; negative regulation of suspension induced apoptosis
Parent terms: is a negative regulation of apoptotic process; is a regulation of anoikis
Regulates: negatively regulates anoikis
Aspect: biological process
Evidence codes: IBA biological aspect of ancestor; IEA electronic annotation

Genes annotated directly (1):
- PTRH2 (peptidyl-tRNA hydrolase 2): involved in, IBA; IEA

Genes annotated directly: involved in, IEA (7):
- BCL2 (BCL2 apoptosis regulator)
- CAV1 (caveolin 1)
- ITGA5 (integrin subunit alpha 5)
- MCL1 (MCL1 apoptosis regulator, BCL2 family member)
- NOTCH1 (notch receptor 1)
- SNAI2 (snail family transcriptional repressor 2)
- TLE1 (TLE family member 1, transcriptional corepressor)
